# negative regulation of inhibitory synapse assembly

Organism: Mus musculus
Source: Gene Ontology annotations
Aspect: biological process
Evidence codes: IMP mutant phenotype

Any process that stops, prevents or reduces the frequency, rate or extent of inhibitory synapse assembly.

Genes annotated directly (1):
- Cbln1 (cerebellin 1 precursor protein): involved in, IMP PMID:24467251

Identifier: GO:1905703
Synonyms: down regulation of inhibitory synapse assembly; down regulation of inhibitory synapse formation; down-regulation of inhibitory synapse assembly; down-regulation of inhibitory synapse formation; downregulation of inhibitory synapse assembly; downregulation of inhibitory synapse formation
Parent terms: is a negative regulation of synapse assembly; is a regulation of inhibitory synapse assembly
Regulates: negatively regulates inhibitory synapse assembly
